Organism: Mus musculus
Source: Mouse Genome Informatics, Mammalian Phenotype annotations of single-gene genotypes

Genes whose perturbation gives this phenotype (6):
- Lpo (lactoperoxidase): Lpo<em1Zlu>/Lpo<em1Zlu> PMID:34127712
- Apoe (apolipoprotein E): Apoe<tm1Unc>/Apoe<tm1Unc> PMID:15096538
- Fas (Fas cell surface death receptor): Fas<lpr>/Fas<lpr>; Fas<lpr>/Fas<lpr> PMID:18492657
- Adm (adrenomedullin): Adm<tm1Tfjt>/Adm<+> PMID:11772884
- Klf15 (Kruppel-like transcription factor 15): Klf15<tm1Jain>/Klf15<tm1Jain> PMID:23999430
- Zfp36 (zinc finger protein 36): Zfp36<tm1Pjb>/Zfp36<tm1Pjb> PMID:24727475

Further genes annotated to more specific terms (13):
Mtap Il1rn Pex1 Ifngr1 Tgfb1 Tk1 Timp3 Fbn1 Pip Chd2 Ssbp2 Lat Tusc2

Phenotype: blood vessel inflammation
local accumulation of fluid, plasma proteins, and leukocytes in a blood vessel
Identifier: MP:0001863
Parent terms: is a abnormal blood vessel physiology; is a increased inflammatory response; is a vascular inflammation
Child terms with annotated genes: arteritis (11); phlebitis (3)
